# MEDETOMIDINE

Organism: Homo sapiens
Source: Probes & Drugs

Targets (11):
- ADRA1A (adrenoceptor alpha 1A): inhibitor; biochemical pActivity 6.96
- ADRA1B (adrenoceptor alpha 1B): inhibitor; biochemical pActivity 6.5
- ADRA1D (adrenoceptor alpha 1D): biochemical pActivity 5.93
- ADRA2A (adrenoceptor alpha 2A): biochemical pActivity 5.54
- ADRA2B (adrenoceptor alpha 2B): biochemical pActivity 5.54
- ADRA2C (adrenoceptor alpha 2C): biochemical pActivity 5.54
- KCNH2 (potassium voltage-gated channel subfamily H member 2): biochemical pActivity 4.75
- MAOA (monoamine oxidase A): biochemical pActivity 6.0
- MAOB (monoamine oxidase B): biochemical pActivity 6.0
- NISCH (nischarin): biochemical pActivity 7.3
- SLC6A2 (solute carrier family 6 member 2): biochemical pActivity 6.0
